Organism: Homo sapiens
Source: Harmonizome dataset DISEASES Text-mining Gene-Disease Association Evidence Scores
Set type: disease
Association: gene-disease associations from automated text-mining of biomedical literature
Measurement: association by text-mining

Genes (15):
EXTL3, TPR, PDE6D, CD4, FES, FKBP4, MAPK1, FEZF1, FEZF2, CD79A, NELFCD, PRRC2A, IL17A, CP, CXCL10

Gene set: latent syphilis
A syphilis that is characterized as having serologic proof of infection without signs or symptoms of disease. (Human Disease Ontology, DOID_9531)
